GO0010564 regulation of cell cycle process
Homo sapiens, miEAA, miRWalk GO mature

microRNAs (36):
hsa-let-7a-5p hsa-let-7b hsa-let-7b-5p hsa-let-7c hsa-let-7c-5p hsa-let-7d-5p hsa-let-7e hsa-let-7e-5p hsa-let-7f-5p hsa-let-7g hsa-let-7g-5p hsa-miR-1-3p hsa-miR-101-3p hsa-miR-103a-3p hsa-miR-124-3p hsa-miR-125b-5p hsa-miR-130b-3p hsa-miR-145-5p hsa-miR-16-5p hsa-miR-185-5p hsa-miR-199a-5p hsa-miR-204-5p hsa-miR-26a-5p hsa-miR-30a-5p hsa-miR-335-5p
hsa-miR-33a-5p hsa-miR-340-5p hsa-miR-34a-5p hsa-miR-34b-3p hsa-miR-34c-5p hsa-miR-370-3p hsa-miR-550a-3p hsa-miR-760 hsa-miR-92a-3p hsa-miR-98-5p hsa-miR-99a-5p
